PMC10991391__F3
Homo sapiens, Harmonizome dataset PFOCR Pathway Figure Associations 2024

TGFB influences cellular metabolism through canonical and non-canonical pathways (Pathway Figure Optical Character Recognition, )

Study: PMC10991391
Link: https://pfocr.wikipathways.org/figures/PMC10991391__F3.html
Set type: pathway
Association: protein-pathway associations extracted from figures in published literature
Measurement: association by literature curation

Genes (7):
PPARG, SMAD4, MTOR, PFKFB3, PHGDH, SHMT2, SMAD2
